Structure: adult brain perineurial glial cell
Species: Drosophila melanogaster
Database: Alliance of Genome Resources curated wild-type expression
Description: Small, oblong-shaped glial cell that is part of the (outer) perineurial sheath layer on the surface of the adult brain. It is located on top of the basal glial cell layer that is composed of the subperineurial glial cells.
Identifier: FBbt:00100506
Synonyms: adult brain PNG
Parent terms: is a CNS perineurial glial cell; is a adult perineurial glial cell; is a adult brain surface glial cell
Child terms with annotated genes: adult optic lobe perineurial glial cell (4)

Genes expressed here (12):
- Vmat (Vesicular monoamine transporter): (adult stage, immunohistochemistry) PMID:25426014
- Oatp58Dc (Organic anion transporting polypeptide 58Dc): (adult stage, immunohistochemistry) PMID:23804204
- Oda (Ornithine decarboxylase antizyme): (adult stage, in situ reporter) PMID:25426014
- Vha55 (Vacuolar H[+]-ATPase 55kD subunit): (adult stage, in situ reporter) PMID:25426014
- Inx2 (Innexin 2): (adult stage, in situ reporter) PMID:25426014
- hry (hairy): (adult stage, immunohistochemistry) PMID:25426014
- MFS14 (Major Facilitator Superfamily Transporter 14): (adult stage, in situ reporter) PMID:25426014
- for (foraging): (adult stage, in situ reporter) PMID:25426014
- CG10444 (uncharacterized protein): (adult stage, in situ reporter) PMID:25426014
- lama (lamina ancestor): (adult stage, in situ reporter) PMID:25426014
- apt (apontic): (adult stage, in situ reporter) PMID:25426014
- Bsg (Basigin): (adult stage, in situ reporter) PMID:19091965; (adult stage, in situ reporter) PMID:23325253

Further genes annotated to more specific terms (3):
ImpL2, Ntan1, sws
